# siRNA transcription

Organism: Sus scrofa
Source: Gene Ontology annotations
Aspect: biological process
Evidence codes: IEA electronic annotation

The transcription of a small interfering RNA from an RNA template.

Genes annotated directly (1):
- TERT (telomerase reverse transcriptase): involved in, IEA

Identifier: GO:0140745
Parent terms: is a RNA-templated transcription
